NCKAP5-AS2
Homo sapiens, Enrichr library lncHUB lncRNA Co-Expression

Set type: genes whose expression correlates most with the named gene across public RNA-seq samples
Resource: https://amp.pharm.mssm.edu/lnchub/

Genes (100):
CLDN8, HAGHL, LIN7A, ERP27, GALNT17, GPRC6A, STAP1, PPARGC1A, LRRC14B, TRIM50, TMEM116, OR1L8, PTGER3, PXK, TMEM61, TBC1D1, ATP6V1A, UBE2Q2P16, ARL6, CLNK, FGF9, SLC4A9, KLHL3, KLK15, PLEKHB2,
ATP6V0C, ATP6AP2, ATP6V1B1, HEPACAM2, OXCT1, GPAT3, TMEM255A, ISCU, CLCNKB, DEFB1, SLC25A4, RAB40B, SYT10, GABARAPL1, MOB1B, CR1L, KATNAL2, TMEM101, PDE1C, ATP6V1E1, NNT, FOXI1, FAM24B, UBE2QL1, AVPR1A,
KIF13B, KRTAP5-3, ATP6V1D, TMEM213, AQP6, DMRT2, TBC1D14, LOC107983987, ATP6V0D2, HCN2, BSND, ATP6V1G3, TANGO2, OGDHL, HSD11B2, PIP4P2, NCKAP5, NDUFAF5, SLC16A7, RCAN2, KRTAP5-8, ACSS3, FXYD2, THSD7A, ATP6V0A4,
TIMD4, COX7A1, KIF21A, CNTNAP5, PLCG2, NRG2, CKMT2, SLC43A2, PACRG, DUSP15, FXYD6-FXYD2, C3orf18, CXorf58, FOXI2, INSYN1, SLC4A1, SMIM34, PRKAG2, PVALB, SCIN, TMEM38A, ANO5, AMPD3, TFCP2L1, ODAD3
